Organism: Sus scrofa
Source: Gene Ontology annotations
Aspect: biological process
Evidence codes: IEA electronic annotation; IMP mutant phenotype

Genes annotated directly (2):
- IL6 (interleukin 6): involved in, IEA
- MIR92A-1 (microRNA mir-92a-1): involved in, IMP (occurs in heart) PMID:23897866

Further genes annotated to more specific terms (5):
- PTGS2 (prostaglandin-endoperoxide synthase 2)
- TNF (tumor necrosis factor)
- TNFRSF11A (TNF receptor superfamily member 11a)
- TNFSF11 (TNF superfamily member 11)
- ZP3 (zona pellucida glycoprotein 3)

GO term: positive regulation of acute inflammatory response
Any process that activates or increases the frequency, rate, or extent of an acute inflammatory response.
Identifier: GO:0002675
Synonyms: up regulation of acute inflammatory response; up-regulation of acute inflammatory response; upregulation of acute inflammatory response
Parent terms: is a regulation of acute inflammatory response; is a positive regulation of inflammatory response
Regulates: positively regulates acute inflammatory response
Child terms with annotated genes: positive regulation of acute inflammatory response to antigenic stimulus (1); positive regulation of fever generation (4)
